Transcription factor: Max (Max protein) (part 5 of 5)
Species: Mus musculus
Database: UniBind robust binding sites
Method: ChIP-seq peaks with a well-placed motif match, within 1000 bases of a transcription start site; from most of the collection's experiments

Genes with a site, most supported first, continued:
Psmb9, ENSMUSG00000083522, Notch4, Nelfe, Skic2, Ehmt2, Lsm2, ENSMUSG00000073415, Vars1, Msh5, Ddah2, Mpig6b, Ly6g6c, Abhd16a, Atp6v1g2, Nfkbil1, Ddx39b, Gm22589, H2-Q4, ENSMUSG00000079505, H2-Q7, Vars2, Mdc1, Nrm, 2310061I04Rik,
Gm16279, Abcf1, H2-T24, Trim39, Trim26, Rnf39, Zfp57, Or2i1, ENSMUSG00000106106, Pla2g7, Slc25a27, Cyp39a1, Enpp4, Spats1, Nfkbie, Mymx, Gm35692, Polr1c, Yipf3, Dlk2, Slc22a7, Mir6976, Srf, Ppp2r5d, Pex6,
Apobec2, Lrfn2, St6gal2, Fsd1, Hdgfl2, Tnfaip8l1, Plin3, Znrf4, Rfx2, Slc25a23, Tnfsf9, Gm11110, Tnfsf14, Trip10, 4930405O22Rik, Dreh, 4930583I09Rik, Gm49871, Ndufv2, Ptprm, Gm36201, L3mbtl4, ENSMUSG00000117069, Akain1, ENSMUSG00000096988,
Emilin2, Ndc80, Mettl4-ps1, Clip4, E330032C10Rik, Fez2, Prkd3, Rmdn2, Atl2, Dhx57, Morn2, ENSMUSG00000117375, Gm19696, Plekhh2, Epas1, ENSMUSG00000117628, Pigf, Cript, Gm30794, Msh6, Ppp1r21, Ston1, ENSMUSG00000117476, Gm20939, Gm6225,
Cul2, Lyzl1, Map3k8, 4833419F23Rik, Gm50096, Mtpap, Mkx, ENSMUSG00000117356, Mpp7, Rock1, Riok3, Ankrd29, Lama3, Gm49970, Gm29992, Gm50097, Psma8, Gm15328, Garem1, Asxl3, ENSMUSG00000084472, Fhod3, ENSMUSG00000054745, Celf4, Sap130,
Wdr33, Sft2d3, Iws1, Gypc, Gm50392, Epb41l4aos, Gm23639, Epb41l4a, Gm50265, Wnt8a, Kdm3b, Snora74a, Spata24, Gm50318, Dnajc18, Ube2d2a, Cxxc5, C330008A17Rik, Nrg2, Cystm1, Sra1, Ndufa2, Ik, Zmat2, Pcdhb1,
Gm37446, Taf7, Pcdhga12, Gm26672, Gm38182, ENSMUSG00000118056, Rnf14, ENSMUSG00000085289, Prelid2, Plac8l1, Pou4f3, Ppp2r2b, Stk32a, Ythdc2, Kcnn2, ENSMUSG00000098284, Trim36, ENSMUSG00000103616, Pggt1b, Ticam2, ENSMUSG00000086600, Lox, Gm41724, Gm4221, Gramd2b,
Lmnb1, Marchf3, C330018D20Rik, Megf10, Ctxn3, ENSMUSG00000086607, Fbn2, Isoc1, Smim3, Synpo, Slc6a7, Cdx1, Pdgfrb, ENSMUSG00000093026, Mir378a, Bvht, Mir145a, Mir143, Sh3tc2, Fbxo38, Spink10, Apcdd1, Gm50128, Piezo2, Gm26972,
Wdr7, Onecut2, ENSMUSG00000114210, Gm50368, ENSMUSG00000118163, Malt1, ENSMUSG00000117992, Pmaip1, Gm50162, Chmp1b, Gm50169, Tubb6, Ldlrad4, Gm4402, Rab27b, Dynap, Mbd2, Elac1, Cfap53, BC031181, Gm50313, Gm26014, A330094K24Rik, Siglec15, Setbp1,
Gm18978, ENSMUSG00000097593, Kcng2, D330025C20Rik, Sall3, Gm27239, Gm50292, 4930445N18Rik, Zfp407, Tmx3, Cpt1a, Ppp6r3, Tcirg1, Ndufv1, Gstp2, Cdk2ap2, Aip, Tmem134, Coro1b, ENSMUSG00000097233, Rad9a, Gm30082, Ctsf, Actn3, Cd248,
LOC132660285, Yif1a, Sf3b2, Gm50203, Fosl1, Ltbp3, Scyl1, Frmd8, Slc25a45, Dpf2, Gm42067, Cdc42ep2, Capn1, Znhit2, Cdc42bpg, ENSMUSG00000052188, Cox8a, Rtn3, Stx5a, Tex54, Polr2g, Lrrn4cl, Eml3, Rom1, Eef1g,
Myrf, Tmem216, Cd5, Slc15a3, ENSMUSG00000118027, Gm336, Ms4a1, Stx3, Pfpl, Fam111a, Prune2, D030056L22Rik, Trpm6, Zfand5, Tjp2, Pip5k1bos, Pabir1, Pip5k1b, ENSMUSG00000117979, ENSMUSG00000058927, Dmrt1, Dmrt3, ENSMUSG00000118001, Glis3, Plpp6,
Spata6l, Pdcd1lg2, Prkg1, Pten, Ch25h, Gm26902, Lipa, Ifit2, A830019P07Rik, Ankrd1, Gm47735, Hectd2, Gm25268, Cyp26c1, Plce1, Tbc1d12, Blnk, Lcor, Zdhhc16, Exosc1, Gm23113, Pi4k2a, Zfyve27, Sfrp5, ENSMUSG00000117728,
ENSMUSG00000092250, Nkx2-3, Cutc, Cox15, Gm50334, Pax2, 1700039E22Rik, Sema4g, ENSMUSG00000117848, Kazald1, Poll, Dpcd, Oga, Gm50196, Armh3, 4930505N22Rik, Elovl3, Gbf1, Cuedc2, Actr1a, Wbp1l, As3mt, Calhm2, Gm50281, Gm26085,
Cfap58, Rbm20, Shoc2, Bbip1, Adra2a, Zdhhc6, Vti1a, Habp2, Adrb1, Hspa12a, Shtn1, Dennd10, Sfxn4, Zfp950, Csf2ra, Fam107b, Prpf18, ENSMUSG00000086430, Optn, Dhtkd1, Proser2, Echdc3, Celf2, Gata3, ENSMUSG00000075534,
Taf3, ENSMUSG00000103570, Gm37520, Gm37851, Nebl, Msrb2, Gm13346, Gm13377, Gad2, Apbb1ip, Abi1, Yme1l1, Mastl, Zmynd19, Nsmf, ENSMUSG00000092845, Noxa1, Fut7, Phpt1, Nacc2, ENSMUSG00000087595, Notch1, Egfl7, Gm20532, Surf6,
Med22, Rpl7a, Gm23969, Rexo4, Cacfd1, Mymk, Fam163b, Brd3os, Ppp1r26, Gbgt1, Ak8, Spaca9, Ttf1, ENSMUSG00000089597, Slc27a4, Gle1, Zer1, Dolpp1, Gm32316, 1700001O22Rik, Prrx2, ENSMUSG00000050592, Mir3154, Mir199b, Pip5kl1,
ENSMUSG00000075405, Ak1, Sh2d3c, Tor2a, Stxbp1, ENSMUSG00000085397, Slc2a8, Ralgps1, ENSMUSG00000086904, Pbx3, Hspa5, Rabepk, Gm13448, ENSMUSG00000081421, Dab2ip, Lhx6, Ptgs1, Pdcl, Strbp, Dennd1a, Psmb7, ENSMUSG00000085201, Gm13474, Arpc5l, Scai,
Arhgap15, ENSMUSG00000098367, ENSMUSG00000099117, Epc2, ENSMUSG00000085357, Rnd3, Arl5a, A430018G15Rik, Fmnl2, Rprm, Kcnj3, ENSMUSG00000084938, 4930555B11Rik, Cytip, Acvr1c, ENSMUSG00000091922, Ccdc148, Cd302, Pla2r1, Kcnh7, Stk39, Dhrs9, Lrp2, Klhl23, Ubr3,
Sp5, Tlk1, Cybrd1, Slc25a12, Dlx1, Gm13663, Map3k20, Scrn3, Cirsr, Chn1, ENSMUSG00000052371, Haglr, Gm13652, ENSMUSG00000100303, Gm14460, ENSMUSG00000084101, Nup35, Gm25420, Zdhhc5, ENSMUSG00000097187, Ube2l6, Slc43a3, ENSMUSG00000082908, Gm13778, Ddb2,
Mdk, ENSMUSG00000087018, Phf21a, Mir1955, ENSMUSG00000085976, Prdm11, Tspan18, Alkbh3os1, Api5, Iftap, Fjx1, ENSMUSG00000065683, Cat, A930018P22Rik, ENSMUSG00000082379, Cstf3, Wt1, Wt1os, ENSMUSG00000098459, Paupar, Kcna4, Ryr3, Scg5, Aqr, Dph6,
Gm13972, Cdin1, Gm13977, G630016G05Rik, ENSMUSG00000086328, D330050G23Rik, Thbs1, Gm13986, Fsip1, Eif2ak4, Pak6, Ccdc9b, Knstrn, Spint1, Rhov, Dll4, Oip5os1, Rpap1, Gm28042, ENSMUSG00000087458, Jmjd7, Ehd4, Tmem87a, Ganc, Stard9,
Ccndbp1, Map1a, Ppip5k1, Mfap1b, Frmd5, Spg11, B2m, Shf, ENSMUSG00000087056, Ctxn2, Fbn1, ENSMUSG00000053615, Galk2, Atp8b4, Slc27a2, Mertk, Tmem87b, Ttl, ENSMUSG00000087151, Ptpra, Mrps26, 4930473A02Rik, Ubox5, Fastkd5, Dnaaf9,
Mavs, Pank2, Rnf24, Gm14282, Gm14281, Prnp, Prn, Gpcpd1, Fermt1, ENSMUSG00000086650, Mkks, Slx4ip, Gm56450, Btbd3, Flrt3, Zfp133-ps, Slc24a3, Insm1, Nkx2-4, ENSMUSG00000098763, Gm25866, Syndig1, ENSMUSG00000074737, Zfp1004, Acss1,
E130215H24Rik, Gins1, Tmem74b, Fam110a, Nrsn2, Id1, Nol4l, Actl10, ENSMUSG00000085483, Trp53inp2, Ggt7, Gss, ENSMUSG00000085010, Procr, Eif6, Gm16098, Cep250, Rbm39, ENSMUSG00000074629, Ndrg3, Blcap, Gm23925, Ralgapb, Sack1d, Emilin3,
Ift52, Serinc3, 0610039K10Rik, Dbndd2, Pigt, Wfdc2, Zswim1, Slc12a5, ENSMUSG00000085274, Gm25878, Gm23201, ENSMUSG00000077698, Spata2, Ube2v1, Gm14261, Zfp64, ENSMUSG00000080415, Cyp24a1, Gm16796, Pmepa1, Pmepa1os, Rab22a, Ppp4r1l-ps, Ntsr1, Slc17a9,
Nkain4, Gm14341, Kcnq2, Abhd16b, Uckl1, ENSMUSG00000094830, Zfhx4, Pkia, Zc2hc1a, 1700003N22Rik, Hey1, Pag1, Myef2l, Ralyl, ENSMUSG00000102215, Lrrcc1, Ca2, Cp, Gm29137, Gm37136, Nlgn1, ENSMUSG00000074664, Ghsr, Mir3092, Fndc3b,
Gm26040, Tnik, Actrt3, Mynn, Lrrc34, Lrriq4, Mir7008, Pex5l, ENSMUSG00000106096, Exosc9, Adad1, Cetn4, Bbs12, Gm43439, Gm5148, ENSMUSG00000106000, Gm40040, Pcdh10, 2610316D01Rik, Ndufc1, ENSMUSG00000104339, Foxo1, Gm20402, Cog6, Lhfpl6,
Gm42901, Exosc8, Sertm1, Ccna1, 4931419H13Rik, Sohlh2, Dclk1, Tm4sf1, Pfn2, Selenot, Gm37488, P2ry1, ENSMUSG00000102564, B430305J03Rik, Dhx36, Miso1, Ssr3, ENSMUSG00000048916, Shox2, Gfm1, ENSMUSG00000102677, Gm35584, Kpna4, B3galnt1, Bche,
Serpini1, Pdcd10, Gm37685, Gm37256, Rapgef2, 6430573P05Rik, Glrb, Map9, Gm10710, Dchs2, Gm26771, Fhdc1, Fbxw7, Sh3d19, Kirrel1, Lrrc71, Pear1, Ntrk1, Sh2d2a, Crabp2, Naxe, Iqgap3, Glmp, Smg5, ENSMUSG00000074479,
ENSMUSG00000093390, ENSMUSG00000078684, Ash1l, Fdps, Muc1, Efna1, Gm15417, Chrnb2, Gm8969, Atp8b2, Gm24046, ENSMUSG00000105082, Rab13, Rps27, Slc39a1, Mrpl9, Oaz3, Tuft1, ENSMUSG00000085250, Gm15264, Selenbp1, Lysmd1, Scnm1, Gm128, Prune1,
Mindy1, Setdb1, Ctss, Mcl1, Sf3b4, H2ac21, H2ac20, Gm15444, ENSMUSG00000106431, H4c14, Gm38227, ENSMUSG00000097299, ENSMUSG00000097539, Ankrd34a, Gm42508, Phgdh, Zfp697, Tbx15, Man1a2, Ttf2, Ptgfrn, Slc22a15, Ngf, Rsbn1, Magi3,
Gm29560, Inka2, ENSMUSG00000074344, Cimap3, ENSMUSG00000106093, Lrif1, Kcnc4, Gm12500, Gm12523, ENSMUSG00000088185, Taf13, Clcc1, Gm43097, Vcam1, Gm43109, Rtca, Lrrc39, Sass6, Trmt13, Agl, Alg14, Gm42928, Dnttip2, Gm4610, Pde5a,
Arln, 4933405D12Rik, Gm43010, Gm42514, Neurog2, Ostc, Gm42449, Hadh, Papss1, Aimp1, Tbck, Slc9b2, Gm567, Gm4861, Dnajb14, Lamtor3, Gm43689, Gm5105, Gm43691, Gm43445, Selenof, Hs2st1, Clca3a1, Odf2l, 2410004B18Rik,
Rpf1, ENSMUSG00000105407, Prkacb, Gm10287, 4930555A03Rik, ENSMUSG00000097293, Miga1, Ak5, AI115009, Gm40182, St6galnac5, Ubxn2b, Sdcbp, Ca8, ENSMUSG00000085558, Plekhf2, Gm11827, Dpy19l4, Esrp1, Fsbp, Gem, Cibar1, Necab1, Mmp16, Ttpa,
Usp45, Pou3f2, Klhl32, Manea, ENSMUSG00000087049, Bach2os, Lyrm2, Ube2j1, 4933421O10Rik, Srsf12, Rngtt, Gm11934, Akirin2, Ndufb6, 4930509K18Rik, Tmem215, Aqp3, Ube2r2, Dcaf12, Dctn3, Il11ra1, Unc13b, Tesk1, ENSMUSG00000087142, ENSMUSG00000085351,
Hint2, Melk, Gm12493, Dcaf10, Gm22055, Gm12411, Foxe1, ENSMUSG00000087383, Nans, Cavin4, Plppr1, Smc2, Smc2os, Mexis, Fktn, Gm23745, ENSMUSG00000087614, Ctnnal1, ENSMUSG00000085654, Zkscan16, Gng10, Gm12596, E130308A19Rik, Slc31a1, Fkbp15,
Pappa, Cdk5rap2, Frmd3, Dmac1, Ptprd, ENSMUSG00000087540, Cer1, Frem1, Acer2, Slc24a2, Gm49891, Caap1, Ift74, Jun, Junos, Gm12708, Cyp2j6, ENSMUSG00000085710, Tm2d1, ENSMUSG00000088548, Kank4, E130102H24Rik, Sgip1, Dynlt5, Mier1,
Dnai4, Pars2, Glis1, ENSMUSG00000092723, Dmrtb1, Cpt2, Slc1a7, Zyg11a, ENSMUSG00000083957, Shisal2a, Elavl4, Bend5, Trabd2b, Stil, Mob3c, Tmem275, ENSMUSG00000028700, Ccdc163, Mmachc, Zswim5, ENSMUSG00000086890, Ptch2, Plk3, ENSMUSG00000070834, ENSMUSG00000095676,
ENSMUSG00000094405, ENSMUSG00000096280, Dmap1, Ptprf, Hyi, Gm12863, Gm12862, Zfp691, Svbp, Frg2f1, Scmh1, Exo5, Smap2, Zmpste24, Mycl, Mir6398, Akirin1, Rhbdl2, Pou3f1, Mir698, Gm12915, Mtf1, Maneal, 1700125G02Rik, 2610028E06Rik,
Mrps15, Oscp1, Mnmip1, Map7d1, Zmym4, Zmym1, Tmem35b, Dlgap3, Smim12, Gjb4, Zscan20, Phc2, Zfp362, Trim62, Hpca, Yars1, S100pbp, Nhsl3, Tssk3, Fam229a, Hdac1, Tmem234, Eif3i, Tmem39b, Ptp4a2,
Hcrtr1, Fabp3, ENSMUSG00000073752, Zcchc17, Snrnp40, ENSMUSG00000077323, Gm28872, Snora73a, Snhg3, Phactr4, Sesn2, Gm12981, Cd164l2, Wdtc1, Tent5b, Sfn, Dhdds, Gm13061, Pafah2, Ldlrap1, Syf2, Stpg1, Nipal3, Gm13000, Lypla2,
Pithd1, E2f2, Tcea3, Luzp1, Ephb2, Epha8, ENSMUSG00000078519, Pink1, ENSMUSG00000098364, Cda, Micos10, Capzb, Akr7a5, Slc66a1, ENSMUSG00000087943, ENSMUSG00000092909, Gm52956, Atp13a2, Necap2, Epha2, Zbtb17, Agmat, Casp9, Gm13059, Pramel1,
Tnfrsf1b, Gm42346, Gm13226, ENSMUSG00000073716, Zfp985, Zfp933, Plod1, Nppb, Mthfr, Clcn6, Disp3, Casz1, Cenps, Kif1b, Lzic, Nmnat1, Pik3cd, Tmem201, Slc25a33, Spsb1, H6pd, Eno1, Gm16079, Errfi1, 1700045H11Rik,
Park7, Gm23405, Per3, Thap3, Hes2, Hes3, Gm13645, ENSMUSG00000090057, Smim1, Megf6, Arhgef16, Gm20421, Ski, Prkcz, Gabrd, Mxra8, Dvl1, Ints11, Cptp, Gm16008, AW011738, ENSMUSG00000105864, Cdk14, Cldn12, Zfp804b,
Grm3, Gm42676, Pclo, Sema3c, Magi2, 4921504A21Rik, Rsbn1l, A630072M18Rik, Gsap, Lrrc17, Srpk2, ENSMUSG00000088359, Gm43566, Gm55895, Kcnh2, Atg9b, Chpf2, Smarcd3, Wdr86, Gm26608, Il6, Kcnk3, Cenpa, Tmem214, Emilin1,
Preb, Eif2b4, Snx17, Zfp513, Nrbp1, Gm9970, Krtcap3, Fndc4, AI839979, Mrpl33, Uvssa, Nkx1-1, Gm43851, Tmem129, Tacc3, Gm42965, Fgfr3, Zfyve28, Cfap99, Gm43791, Dok7, E130018O15Rik, Hmx1, Cpz, Trmt44,
Acox3, Htra3, Gm15650, Sh3tc1, Ablim2, Sorcs2, ENSMUSG00000088707, Evc, Stk32b, Msx1, Gm20052, Tmem128, Otop1, Wdr1, Zfp518b, Gm7854, Gm43020, Ncapg, 1600023N17Rik, Slit2, ENSMUSG00000029089, Ppargc1a, Ccdc149, Lgi2, 8030423F21Rik,
Pi4k2b, Zcchc4, Sel1l3, Smim20, Gm40304, Tbc1d19, Stim2, Pcdh7, 4932441J04Rik, Gm17977, Dthd1, 5830416I19Rik, C030018K13Rik, Tlr1, Rhoh, 1700126H18Rik, Gm43343, Slc30a9, Gm43499, ENSMUSG00000052154, 1700071G01Rik, Ociad1, Fip1l1, Cep135, Cracd,
ENSMUSG00000103529, Rest, Adgrl3, Epha5, Ythdc1, Jchain, Dck, Slc4a4, Btc, Mir6415, Sowahb, Anxa3, Gm43147, Gm33370, Gm33100, Paqr3, Prkg2, Vamp9, Cops4, ENSMUSG00000087786, Gpat3, ENSMUSG00000087611, Nkx6-1, Wdfy3, ENSMUSG00000106492,
Aff1, Spp1, Gm42793, Pkd2, Zfp951, ENSMUSG00000106438, Zfp326, Gm32973, Barhl2, Gm26872, 1700028K03Rik, Gfi1, ENSMUSG00000090030, Gm43592, Atp5me, ENSMUSG00000118523, Cplx1, Zfp605, Ulk1, Miat, ENSMUSG00000099010, Asphd2, Gm43353, Mir7229, Foxn4,
Tchp, Ankrd13a, 4930515G01Rik, Rab35, 1110006O24Rik, Ccdc60, Gm13838, Ksr2, Fbxo21, ENSMUSG00000088085, Slc8b1, Tpcn1, Gm15749, Rph3a, Pheta1, ENSMUSG00000104719, Tctn1, Gm22965, Ift81, P2rx7, A930024E05Rik, Orai1, ENSMUSG00000106555, AI480526, 4932422M17Rik,
Setd1b, Gm15751, Clip1, Gm43797, Zcchc8, Mir7032, Pitpnm2, ENSMUSG00000099144, Rilpl1, Gm43034, Tmem132b, Tmem132c, Glt1d1, Fzd10os, Fzd10, Stx2, Sfswap, ENSMUSG00000104873, Vkorc1l1, Rabgef1, Gm42884, 9030607J07Rik, Cldn3, Bud23, Dnajc30,
Vps37d, Mlxipl, Fkbp6, Hip1, Dtx2, Alkbh4, Cux1, Fis1, Ephb4, ENSMUSG00000090873, ENSMUSG00000029720, Fbxo24, Lrch4, Ppp1r35, Pilrb1, Pilrb2, Gm43494, Zscan21, Trappc14, 6330418K02Rik, Zfp157, 6330403L08Rik, ENSMUSG00000106127, Gper1, Zfand2a,
Gm42424, Psmg3, Gm26938, Iqce, Slc29a4, Tnrc18, Fscn1, Rnf216, ENSMUSG00000104836, Gm7291, Grid2ip, Fam220a, Smim10l3, ENSMUSG00000097287, Lmtk2, Tecpr1, Gm43267, Bri3, Trrap, Atp5mf, Rnf6, Wasf3, Gpr12, Rasl11a, Cdx2,
Mtus2, Ubl3, 2210417A02Rik, ENSMUSG00000087647, Alox5ap, Gm43150, Gm15997, ENSMUSG00000107387, Gm42642, Gm43921, Ppp1r9a, Pdk4, Tac1, Rnps1-ps, Glcci1, Phf14, Thsd7a, Gpr85, Gm4876, Cav1, ENSMUSG00000098525, Gm42852, Wnt2, Asz1, Tspan12,
Gm30270, Cped1, Ptprz1, Cadps2, Wasl, Tmem229a, Rbm28, Prrt4, Garin1b, Tspan33, ENSMUSG00000087846, Zc3hc1, Mest, Podxl, Gm13848, Gm43154, Gm1401, Akr1b8, Akr1b10, Akr1b7, Cald1, Tmem140, Fam180a, Mtpn, Trim24,
Tbxas1, Slc37a3, Adck2, Ndufb2, Gm16272, Tmem178b, Dennd11, Try5, Gstk1, Fam131b, Gm44253, Gm25283, Zfp398, Zfp467, Atp6v0e2, 1700026J14Rik, Gm7932, Malsu1, Gsdme, Spmip4, Gm32479, Gm15050, ENSMUSG00000085696, Hoxa5, Hoxa3,
Gm28308, Hoxa11, ENSMUSG00000086427, ENSMUSG00000098435, ENSMUSG00000098717, ENSMUSG00000098969, Tax1bp1, Gm43966, Creb5, 9130019P16Rik, Wipf3, Scrn1, Fkbp14, Gm24230, Crhr2, Adcyap1r1, Avl9, Vopp1, Herc3, Ccser1, ENSMUSG00000097924, Hpgds, Qrfprl, 2610300M13Rik, Mad2l1,
Il12rb2, Tacstd2, Igkv11-125, ENSMUSG00000076530, Igkv8-21, Igkc, Foxi3, Smyd1, Rnf103, Chmp3, ENSMUSG00000107406, Reep1, Atoh8, Tmem150a, ENSMUSG00000107440, Suclg1, Ctnna2, Gm44202, Hk2, ENSMUSG00000079511, Ccdc142, Mob1a, Vax2, Vax2os, ENSMUSG00000098848,
Ankrd53, 1700124L16Rik, Cyp26b1, Exoc6b, Spr, Sfxn5, Egr4, Tprkb, Nat8f1, Figla, Tgfa, Gm44292, Snrnp27, Anxa4, Gm44417, Arhgap25, Gm44198, Prokr1, Aplf, E230015B07Rik, Copg1, Gata2, Podxl2, Tpra1, 4930512J16Rik,
Gm20426, Cfap100, Klf15, Gm44117, Slc41a3, Fbln2, ENSMUSG00000097693, 1810044D09Rik, Fgd5, Prickle2, Tafa4, Eogt, Gm44065, Uba3, Frmd4b, Gpr27, Gm23234, Gxylt2, Gm43953, Lrrn1, Rpl36-ps12, Srgap3, Gm44081, Setd5, Mtmr14,
Rpusd3, Emc3, Fancd2, Vgll4, Pparg, Mkrn2, Mir7660, Gm44206, Rasgef1a, Csgalnact2, Bms1, Zfp9, Erc1, B4galnt3, Ccdc77, Tmem121b, Hdhd5, Pex26, Gm15856, Usp18, A2m, M6pr, 1700063H04Rik, Rimklb, Apobec1,
Slc2a3, Pex5, Pianp, Ing4, Gm44597, Chd4, Tnfrsf1a, Cd9, ENSMUSG00000101162, Kcna6, Ndufa9, Prmt8, Tulp3, Gm26770, Clec2d, Smim10l1, Gm43982, ENSMUSG00000107728, Gprc5a, Hebp1, Gm36582, Gm6728, Gm43969, Wbp11, BC049715,
Gm44069, Plekha5, Pde3a, ENSMUSG00000100707, Etnk1, Gm23272, Kras, Gm15706, Gm44428, Rassf8, ENSMUSG00000085658, Fgfr1op2, Ints13, Med21, Bmal2, Ppfibp1, Mrps35, Klhl42, Pthlh, ENSMUSG00000063171, ENSMUSG00000108148, Ipo8, 2610017A05Rik, Bicd1, Gm5340,
ENSMUSG00000107620, Mir935, Cnot3, ENSMUSG00000085039, Hspbp1, Cox6b2, Shisa7, Fiz1, Zfp865, Zfp580, Ccdc106, Gm15510, Gm36371, Zim1, Zfp954, Gm44697, Zfp606, Zfp329, Zfp128, Rnf225, Zfp324, Chmp2a, Nlrp5-ps, Crxos, Ccdc8,
ENSMUSG00000108807, Psg16, Mill2, Nova2, Mypop, Sympk, Foxa3, Dmwd, Dmpk, ENSMUSG00000097266, Gm44698, Ppp1r13l, A930016O22Rik, Lncob1, Bcam, Gm26600, Gm16174, Gm16184, Zfp180, Irgq, Gm53033, Phldb3, Tex101, Zfp574, Pou2f2,
Erf, Megf8, Hnrnpul1, Rab4b, Numbl, Gm20479, Zfp60, Zfp607a, Zfp974, Supt5, Plekhg2, Zfp36, Gm44710, Lrfn1, Pak4, Mrps12, Sars2, Sirt2, Nfkbib, Actn4, ENSMUSG00000109017, Catsperg1, Gm44632, Sipa1l3, Zfp383,
Zfp568, Zfp14, Capns1, Hcst, Proser3, Cd22, Lsr, Fam187b, Fxyd5, Hpn, Scn1b, Gm10640, Chst8, Rhpn2, Gm38285, Tshz3, 1600014C10Rik, Zfp619, Gm44573, Gm6871, Zfp975, Gm2381, Gm17768, EU599041, Zfp175,
Zfp819, Ctu1, ENSMUSG00000108783, Klk9, 1700028J19Rik, 2410002F23Rik, Gm28496, Spib, Nr1h2, Napsa, Kcnc3, ENSMUSG00000109491, Izumo2, Fuz, Irf3, Prr12, Snord35b, Snord32a, Gm45713, Flt3l, Cd37, Trpm4, Kcna7, Ntf5, Ftl1,
ENSMUSG00000110350, Cyth2, Gm45444, Emp3, ENSMUSG00000109962, Myod1, Kcnc1, Sergef, Gm45282, Gas2, Nipa2, ENSMUSG00000087178, Rps12l1, Nipa1, Herc2, Gm34121, Peg12, Chrna7, Otud7a, 4930554H23Rik, Entrep2, Pcsk6, Gm20684, Snrpa1, Gm44946,
Rgma, A730056A06Rik, Klhl25, Hapln3, Fanci, Gm45169, Ticrr, Arpin, Gm44951, Unc45a, Hddc3, Gm15880, Crtc3, Ap3b2, ENSMUSG00000093107, Mir1839, Whamm, Homer2, Tm6sf1, Gm45867, Bnc1, ENSMUSG00000052779, Adamtsl3, Mex3b, 4933430H16Rik,
Stard5, Gm16638, Gm39043, Tlnrd1, Arnt2, Ctxnd1, Zfand6, 2610206C17Rik, Nox4, Ccdc83, Gm45159, Gm45161, ENSMUSG00000109037, ENSMUSG00000074024, Tenm4, Gm15416, Gm44633, Gab2, Kctd14, Pak1, Gdpd4, Capn5, ENSMUSG00000097749, Wnt11, Map6,
Neu3, Chrdl2, Pold3, P4ha3, Relt, Arhgef17, ENSMUSG00000073985, Inppl1, Trim12c, Gm45885, Smpd1, Arfip2, ENSMUSG00000089847, Gm45799, Gm22504, Tpp1, Syt9, Ppfibp2, Eif3f, Ric3, Dennd2b, Zfp143, ENSMUSG00000073867, Swap70, Gm45515,
Ampd3, ENSMUSG00000109808, Galnt18, Tead1, ENSMUSG00000085945, Bmal1, Btbd10, Gm15500, ENSMUSG00000030664, Gm45153, Vps35l, ENSMUSG00000108979, Gpr139, Prkcb, Aqp8, Gm30717, Katnip, Gtf3c1, Gm30928, Sh2b1, Coro1a, Tlcd3b, Fimp1, Tmem219, Gm23445,
Pagr1a, Kif22, ENSMUSG00000000486, Itgal, Zfp764l1, Zfp764, ENSMUSG00000108479, Bckdk, Trim72, ENSMUSG00000087530, Cox6a2, Gm43580, Plpp4, Gm44647, Htra1, Chst15, Gm44892, Nkx1-2, ENSMUSG00000110282, Dhx32, Fank1, Ptpre, ENSMUSG00000109898, ENSMUSG00000110078, Ebf3,
Dpysl4, Nkx6-2, Gm16201, Msx3, Fuom, Echs1, Sirt3, Psmd13, Ifitm2, Gm45717, Ifitm3, Rassf7, Mir210, Irf7, Taldo1, Cracr2b, Gm10575, Tollip, Krtap5-25, Lsp1, Cd81, Kcnq1, Gm38321, Cdkn1c, Tnfrsf23,
Osbpl5, Mrgpre, Ppfia1, Ano1, Gm44930, Fgf3, LTO1, Bc1, Saxo5, Camsap3, Evi5l, Efnb2, ENSMUSG00000040467, Gm44761, Tnfsf13b, Gm44784, 9530052E02Rik, ENSMUSG00000085573, Col4a1, Col4a2, Gm45592, Sox1, Gm33326, Atp11a, Gas6,
Erich1, ENSMUSG00000074461, ENSMUSG00000084945, Kbtbd11, ENSMUSG00000110530, Xkr5, ENSMUSG00000083218, ENSMUSG00000098476, ENSMUSG00000095766, Thsd1, Gm45452, Ap3m2, ENSMUSG00000054822, Ank1, Gm24335, Zmat4, Adam3, Adam32, Adam9, Tm2d2, Htra4, Fgfr1, Plpp5, Pomk, Rnf170,
Hook3, Gm45692, Thap1, ENSMUSG00000110351, 2310008N11Rik, Zfp703, Adrb3, Wrn, Gm26978, Rbpms, Saraf, ENSMUSG00000110015, Tnks, ENSMUSG00000054247, Ppp1r3b, Gm45469, Trmt9b, ENSMUSG00000110236, Tusc3, Fgf20, Zdhhc2, Mtmr7, Asah1, Fat1, ENSMUSG00000110409,
Gm6329, Pdlim3, Snx25, Gm15634, Cenpu, Aga, Wdr17, Hdnr, BC030500, Galntl6, Aadat, Gm16178, Cbr4, Palld, ENSMUSG00000109818, Psd3, Sh2d4a, Ints10, Atp6v1b2, Slc18a1, ENSMUSG00000111594, Lpar2, Tmem161a, Homer3, ENSMUSG00000109523,
Upf1, Fkbp8, Gm45546, Gm3336, Rab3a, Mast3, Il12rb1, Kcnn1, Ccdc124, Slc5a5, ENSMUSG00000077563, Mir7067, Babam1, Ushbp1, Mrpl34, Mvb12a, Jak3, Tpm4, Hsh2d, Klf2, Smim7, Sin3b, Mcm5, Nr3c2, Tmem184c,
Pou4f2, Zfp827, Gab1, ENSMUSG00000109587, Usp38, Il15, Rnf150, Scoc, Pkn1, Adgre5, Adgrl1, Mir8111, Podnl1, Gm26887, Zswim4, Yju2b, Gm50464, Nacc1, Dand5, Vps35, Orc6, Itfg1, Phkb, Cbln1, Gm2694,
Gm27016, Cyld, Gm35963, Rbl2, Rpgrip1l, Fto, Slc6a2, Nudt21, Ogfod1, Bbs2, Cpne2, Arl2bp, Ccl22, Cx3cl1, Ccl17, Polr2c, Ccdc102a, Adgrg5, Gm31224, Usb1, Zfp319, Mmp15, Gm45297, Cklf, Cmtm4,
Rrad, Ces2g, Cbfb, Hsf4, Nol3, E2f4, Kctd19, Lrrc36, Cenpt, Thap11, Esrp2, 1810019D21Rik, Pla2g15, ENSMUSG00000054069, Cdh3, ENSMUSG00000060019, Tango6, Has3, Vps4a, Gm16208, Rps18-ps3, Zfhx3, Gm17720, Tle7, Calb2,
Mtss2, ENSMUSG00000090039, Cog4, Sf3b3, St3gal2, Ddx19b, Glg1, Rfwd3, Bcar1, Tmem170, Syce1l, Adamts18, Cdyl2, Cmc2, Cenpn, Mlycd, Necab2, Gm45747, Zdhhc7, A130014A01Rik, A330074K22Rik, Cox4i1, Emc8, Gm27021, Foxf1,
ENSMUSG00000098560, Fbxo31, Jph3, Banp, Gm27011, Zfp469, Zfpm1, A530010L16Rik, Gm45743, Rpl13, ENSMUSG00000064450, Chmp1a, Spata33, Vps9d1, Zfp276, Fanca, Tubb3, ENSMUSG00000095453, Galnt2, Gm15775, Kcnk1, Slc35f3, Gm26759, Gm45805, Gm31718,
Nrp1, Mir1903, 4930433N12Rik, Gm31138, Gucy1a2, Gria4, ENSMUSG00000110644, Mir5618, Birc3, Cfap300, Mtmr2, ENSMUSG00000111097, Endod1, ENSMUSG00000111540, Gpr83, ENSMUSG00000111508, Zfp560, ENSMUSG00000110910, Fbxl12os, Gm48069, Gm50491, Mrpl4, Icam4, Atg4d, Slc44a2,
Gm39302, Kank2, Dock6, Elavl3, Zfp653, Gm16845, Gm49318, Elof1, Pigyl, Zfp599, Gm39307, ENSMUSG00000110759, Bmper, Jam3, Igsf9b, Opcml, Snx19, ENSMUSG00000111109, Gm47714, Adamts8, Barx2, Gm38346, Gm27240, Kirrel3, Gm25630,
ENSMUSG00000086984, Ei24, Fez1, Robo3, Gramd1b, Clmp, ENSMUSG00000111462, ENSMUSG00000087456, Grik4, Arhgef12, D630033O11Rik, A030010E16Rik, ENSMUSG00000111415, Rnf26, Gm26737, Gm49380, Abcg4, Hinfp, C2cd2l, Hmbs, Cenatac, Foxr1, Ddx6, Phldb1, Ift46,
Ube4a, Pafah1b2, Bud13, Gm31816, Cadm1, Nxpe4, Nxpe1-ps, Zbtb16, Zw10, ENSMUSG00000105991, Ankk1, Il18, Gm25558, Sik2, Gm32742, Arhgap20, Rdx, ENSMUSG00000099213, Rab39a, Elmod1, Tnfaip8l3, Gldn, Isl2, Lingo1, Ptpn9,
Commd4, Edc3, ENSMUSG00000097604, Loxl1, 4930461G14Rik, Rec114, Celf6, Gm49334, Gm5122, ENSMUSG00000111033, Gm34424, Paqr5, Glce, Mir5133, Coro2b, Cln6, Skor1, Smad6, Map2k1, Rab11a, ENSMUSG00000095892, Rbpms2, Pclaf, Fbxl22, Usp3,
Rab8b, Tln2, Gm47110, Anxa2, Bnip2, Gm28731, Aldh1a2, Prtg, Arpp19, Myo5c, Hmgcll1, Gm26903, Gm47795, Gm23609, ENSMUSG00000111335, Dppa5a, LOC118567730, ENSMUSG00000110856, Col12a1, Senp6, Myo6, ENSMUSG00000102882, Bckdhb, Gm36278, Tpbg,
Gm47604, Me1, A330041J22Rik, Snap91, Zfp949, Minar1, Plscr4, Slc9a9, Trpc1, Pls1, Atp1b3, ENSMUSG00000056418, Lrrc78, ENSMUSG00000101615, Spsb4, Clstn2, Prr23a2, Prr23a3, Mras, Pccb, Gm37962, Ppp2r3a, Ky, Amotl2, Nphp3,
Gm33054, Mrpl3, Pik3r4, ENSMUSG00000086296, Wdr82, Mirlet7g, Pcbp4, Gm28959, Dock3, ENSMUSG00000092963, Hemk1, Gm17118, Nprl2, Cyb561d2, Sema3b, Slc38a3, Rbm5, Traip, 4921523L03Rik, Bsn, Gm37247, Nicn1, ENSMUSG00000092915, Mir191, Dalrd3,
Mir425, P4htm, Nckipsd, Pfkfb4, Gm38004, Shisa5, Trex1, Plxnb1, Mir6236, Gm42638, Ptpn23, Kif9, Klhl18, Setd2, Prss42, Ccrl2, Clasp2, Trim71, Cnot10, Gm7780, Cmtm8, Osbpl10, Tgfbr2, ENSMUSG00000098161, Golga4,
Oxsr1, Csrnp1, ENSMUSG00000111639, Xirp1, Ulk4, ENSMUSG00000110863, Ccdc13, Pomgnt2, ENSMUSG00000111873, Zfp105, Cdcp1, Lars2, Ccr9, Slc6a20a, Gm17200, Ppp2r3d, Dgkk, Clcn5, Slc35a2, Pqbp1, Timm17b, ENSMUSG00000068243, Suv39h1, Wdr13, Porcn,
Lancl3, Xk, Atp6ap2, Mpc1l, 1810030O07Rik, Usp9x, Gm5383, Steep1, Gm9, Rhox13, Stag2, Dcaf12l1, Apln, Sash3, Elf4, Rab33a, Rbmx2, Arhgap36, Hs6st2, Gpc4, ENSMUSG00000086173, 3830403N18Rik, Fhl1, Rbmx, Tmem185a,
Hmgb3, Gabrq, Cetn2, Nsdhl, Bcap31, Abcd1, Arhgap4, Flna, ENSMUSG00000064981, Tafazzin, Dnase1l1, ENSMUSG00000082244, Cfap47, Tab3, ENSMUSG00000082776, Arhgef9, Las1l, Msn, Efnb1, ENSMUSG00000073051, Il2rg, ENSMUSG00000092463, Nono, Rtl5, Rps4x,
Hdac8, Atrx, Cox7b, Hmgn5, Cldn34c1, Armcx2, Nxf2, Gprasp1, Armcx5, Fam199x, Esx1, Trap1a, Ripply1, Nxt2, Apex2, ENSMUSG00000081222, Map3k15, Scml2, Nhs, Reps2, Txlng, Pir, Vegfd, Ofd1, Trappc2,
Gm1720, Gm15726, Uty, Ddx3y
